Organism: Caenorhabditis elegans
Source: Gene Ontology annotations
Aspect: molecular function
Evidence codes: IBA biological aspect of ancestor; IDA direct assay; IEA electronic annotation; NAS non-traceable author statement

Genes annotated directly (9):
- asfl-1: enables, IEA; IBA
- hat-1: enables, IEA
- JC8.7 (Zinc finger, CCHC-type): enables, IEA; IBA
- jmjd-1.2 (JmjC domain-containing protein;Lysine-specific demethylase 7 homolog): enables, IDA PMID:20567262
- lmn-1 (Lamin-1): enables, IDA PMID:17148572
- nap-1 (Nucleosome assembly protein 1-like 1): enables, IBA; IEA
- pqn-15 (Prion-like-(Q/N-rich)-domain-bearing protein): enables, IEA
- swsn-4 (SWI/SNF chromatin remodeling complex core catalytic subunit swsn-4): enables, IEA
- unc-85: enables, IEA; IBA

Genes annotated directly: enables, IBA (26):
- lex-1 (Tat-binding homolog 7)
- hmg-3 (FACT complex subunit ssrp1-B)
- lin-61 (Protein lin-61)
- rba-1 (putative histone-binding protein rba-1)
- swsn-1 (SANT domain-containing protein;SWI/SNF complex subunit SMARCC2;SWIRM-assoc_1 domain-containing protein)
- nasp-2 (Tetratricopeptide SHNi-TPR domain-containing protein)
- spr-2 (Suppressor of presenilin-2)
- T19H12.2 (Acidic leucine-rich nuclear phosphoprotein 32-related protein 2)
- chd-1 (Chromodomain-helicase-DNA-binding protein 1)
- emb-5 (Suppressor of Ty 6 homolog)
- hcp-6 (Condensin-2 complex subunit hcp-6)
- sor-3 (Sop-2-related protein 3)
- let-765 (Protein strawberry notch homolog)
- gfl-1 (YEATS domain-containing protein)
- Y105E8B.7 (YEATS domain-containing protein)
- F33H2.3 (Acidic leucine-rich nuclear phosphoprotein 32-related protein 1)
- lin-53 (putative histone-binding protein lin-53)
- hmg-4 (FACT complex subunit SSRP1-A)
- Y32B12B.2 (F-box domain-containing protein;FACT complex subunit)
- dpy-28 (Condensin complex subunit 1)
- chd-3 (Chromodomain-helicase-DNA-binding protein 3 homolog)
- ssl-1 (Helicase ssl-1)
- mbtr-1 (Malignant brain tumor repeat protein 1)
- chd-7 (Chromodomain and Helicase Domain protein)
- nasp-1 (Protein NASP homolog 1)
- let-418 (Protein let-418)

Complexes and other annotated entities (2):
- FACT complex hmg-4 variant: enables, NAS PMID:30336114
- FACT complex hmg-3 variant: enables, NAS PMID:30336114

GO term: histone binding
Binding to a histone, any of a group of water-soluble proteins found in association with the DNA of eukaryotic or archaeal chromosomes. They are involved in the condensation and coiling of chromosomes during cell division and have also been implicated in gene regulation and DNA replication. They may be chemically modified (methylated, acetlyated and others) to regulate gene transcription.
Identifier: GO:0042393
Parent terms: is a protein binding
